Organism: Xenopus laevis
Source: Alliance of Genome Resources disease annotations
Evidence codes: IEA electronic annotation

Associated genes (1):
- taf1.L (TATA-box binding protein associated factor 1 L homeolog): implicated via orthology, IEA based on TAF1 (Hsa)

Disease: X-linked dystonia-parkinsonism
A focal dystonia that is characterized by parkinsonism that is frequently accompanied by focal dystonia and progresses to generalized dystonia that has material basis in X-linked recessive inheritance of SVA retrotransposon insertion in the intron of the TATA-box binding protein associated factor 1 gene (TAF1) on chromosome Xq13.1.
Identifier: DOID:0090057
Synonyms: DYT3; Lubag; Lubag Syndrome; Torsion Dystonia-Parkinsonism, Filipino Type; XDP; X-Linked Dystonia-Parkinsonism Syndrome
Parent terms: is a focal dystonia; is a X-linked recessive disease
